Relations of Homo sapiens CHST6 in MSigDB transcription factor motif sets, through Pathway Commons

CHST6 has its expression controlled by GATA1; MAZ; NHLH1; TCF3.